Relations of Homo sapiens CST9 in curated interaction databases, through Pathway Commons

CST9 interacts with ANKRD46 (BioGRID) [PMID 26186194]; ITGA4 (IntAct/BioGRID) [PMID 26186194, 28514442, 33961781]; KCMF1 (IntAct/BioGRID) [PMID 26186194, 28514442, 33961781]; PCP2 (IntAct/BioGRID) [PMID 28514442, 33961781]; UBR4 (IntAct/BioGRID) [PMID 26186194, 28514442].